# Defective POMGNT1 causes MDDGA3 MDDGB3 and MDDGC3

Organism: Homo sapiens
Source: miEAA, miRPathDB Reactome mature

microRNAs (1):
hsa-miR-222-3p
